# agammaglobulinemia 1

Organism: Mus musculus
Source: Alliance of Genome Resources disease annotations
Evidence codes: IEA electronic annotation

An agammaglobulinemia that has material basis in homozygous or compound heterozygous mutation in the mu heavy-chain gene (IGHM) on chromosome 14q32.

Associated genes (1):
- Ighm (immunoglobulin heavy constant mu): implicated via orthology, IEA based on IGHM (Hsa)

Identifier: DOID:0081136
Synonyms: Agammaglobulinemia 1, Autosomal Recessive; AGM1; autosomal recessive agammaglobulinemia due to IGHM defect
Parent terms: is a autosomal recessive disease; is a agammaglobulinemia
